Gene list: Respiratory Failure
Species: Homo sapiens
Database: Enrichr library DisGeNET
Set type: genes associated with a disease
Resource: https://www.disgenet.org

Genes (184):
IGHMBP2, NDUFS3, CFTR, NFU1, CXCL8, NEFH, ACVR1, DMD, CCNF, CRYAB, PSAP, EXOSC8, NDUFAF4, RUNX2, CSF1R, NABP2, SLC23A1, NDUFA12, MATR3, TARDBP, NDUFV2, ACTA1, EGFR, PFN1, TLR4,
IFT80, CDC6, MGAM, NDUFA2, POLB, MGME1, NDUFA10, RNU4ATAC, TAF15, TREM2, NUBPL, HMOX1, NDUFB3, C9orf72, TMEM126B, FOXRED1, DEPP1, IGF1R, NDUFA9, NDUFS1, TTF1, CACNA1S, HPSE, SNURF, PTEN,
CXCL13, SPSB1, NDUFAF3, TIMMDC1, NEK1, FOXM1, GATA2, NDUFS6, PON3, MUC1, TUFM, ERBB4, TSFM, TPM2, HTRA2, MAPT, BOLA3, MBL2, SI, ACE, COL6A1, INVS, HNRNPA1, GLE1, COL6A2,
IL1RN, CHMP2B, ORC1, NDUFS7, FBLN5, DCTN1, SFTPB, SARS2, CPT2, IL5, ASCC1, CEBPG, TRH, FEV, CHCHD10, FGF2, ATOH1, UBQLN2, PPARGC1A, FAM20C, SOD1, FOXF1, FIG4, SUCLG1, DES,
COX15, PRPH, EPHA4, NDUFAF1, IGFALS, LYRM7, SMN1, CTSD, CSF2, POMC, ABCA3, ERBB3, TRPV4, SMN2, SURF1, SNRPN, SFTPC, FLNC, FLNA, ALK, MEGF10, OPTN, TNF, PEX6, DAO,
SLC25A26, NDUFA1, FBN1, HADHB, NDUFV1, OPRM1, COX10, FUS, CHAT, STMN1, SARS1, CDT1, ATXN2, CDC45, PLAT, COL12A1, NDUFS2, NDUFAF6, BCS1L, MYOT, PON1, LAMA2, TBK1, UBE3B, HRAS,
MECP2, TTN, GMNN, ORC6, GAA, NDUFAF5, EML4, IL3, NPC2, NKX2-1, NDUFA11, TMEM70, VAPB, DAG1, NDUFS8, SLC52A2, COL6A3, VCP, FGF1, EIF3K, NDUFS4, SELENON, ORC4, NDUFB9, SQSTM1,
PDYN, HADHA, ANG, NDUFAF2, KLHL40, PON2, CFAP410, UNC13A, SDHA
